Organism: Mus musculus
Source: DoRothEA, low-confidence levels D and E
Confidence scale: A (highest, curated) to E (lowest, predicted from motifs or co-expression)

Confidence E, negative mode of regulation (254):
Adamts1, Agpat3, Aip, Akap12, Akt3, Antxr2, Apod, Apold1, Arhgap30, Arhgap6, Arhgef25, Arl3, Arrdc2, Aspn, Avpi1, Babam2, Bak1, Btg1, Btg2, Cab39l, Camta1, Cavin2, Cbx7, Ccnd3, Cdkn1b,
Cdkn1c, Cebpd, Cfap36, Chmp1b, Chpf2, Chpt1, Clic4, Clip3, Cnst, Coasy, Crem, Csk, Csrp2, Ctbp2, Cyb561, Cyfip2, Cyp4b1, Cys1, Dcn, Ddx24, Deptor, Dgat2, Dgcr8, Diaph2, Dixdc1,
Dus2, Dynlt3, Efhd1, Egr3, Eif1, Eif1b, Elovl6, Enpp4, Epha4, Eps8, Errfi1, Fbxl7, Fbxo41, Fermt2, Fhl1, Fhl5, Fkbp15, Fkbp5, Fnbp1l, Foxo3, Gabarapl1, Gabarapl2, Gadd45g, Ginm1, Gnaz,
Gpc4, Gramd2b, Gtpbp3, Heatr3, Hey1, Hmgb2, Hnrnpll, Hrc, Ifrd1, Igfbp3, Immp2l, Ing1, Inpp5a, Irf5, Itpr1, Itprip, Jade1, Jam3, Josd1, Kalrn, Kcnma1, Kifc3, Klf4, Klf6, Klf9,
Klhl23, Large1, Letm1, Lmod1, Lonrf1, Lrch2, Lrrc1, Ltbp1, Magi2, Mamdc2, Map1a, Map2, Mcam, Med30, Mef2d, Micall1, Mknk2, Mrfap1, Msrb3, Mtus1, Mxi1, Myh11, Nanp, Nap1l5, Nbea,
Ndfip1, Nedd9, Negr1, Nr4a1, Nr4a2, Nudt22, Nudt4, Omd, Orai2, Osgin2, Palld, Pard3, Pard3b, Pdk4, Pdlim3, Pdzrn4, Per1, Phlda1, Pkig, Plcb4, Plcl1, Plekha3, Plekhg6, Pnrc1, Ppm1b,
Ppp1cb, Ppp1r9a, Ppp3cc, Prickle2, Prkar2b, Prkg1, Ptprk, Rab42, Rai2, Rbm24, Rbpms2, Rcan2, Rcc2, Rex2, Rgcc, Rgs2, Rhob, Rhou, Rybp, S1pr1, Sash1, Sbds, Scaper, Serinc1, Serinc3,
Sesn1, Sgcb, Sh3bgrl, Slc38a12, Slc7a2, Smarca2, Sox13, Sox5, Sparcl1, Spart, Spry2, Ssbp2, Ssbp3, Stk24, Stxbp6, Susd5, Sybu, Synpo2, Sytl4, Tacc1, Tceal1, Tcim, Tgfb1i1, Tiparp, Tmem38b,
Tmem47, Tmod1, Tmtc1, Tns1, Tns2, Tob1, Tob2, Tor1aip1, Tpm1, Tpst2, Traf3, Trappc14, Tsc22d3, Tspan7, Tspan8, Twsg1, Ube2b, Ugp2, Uhrf1, Usp2, Wasl, Zbtb10, Zeb1, Zfand5, Zfp36l1,
Zfp534, Zfp760, Zfp820, Zfp942, Zfp943, Zfp944, Zfp945, Zfp946, Zfp947, Zfp978, Zfp979, Zfp980, Zfp981, Zfp984, Zfp985, Zfp986, Zfp987, Zfp988, Zfp989, Zfp990, Zfp991, Zfp992, Zfp993, Zfp994, Zfp995,
Zfy1, Zfy2, Zkscan14, Zmynd11

Confidence E, positive mode of regulation (1):
Cnp

Transcription factor: Tsc22d1 (TSC22 domain family, member 1)
